microRNA set: GCGGGAG
Species: Gallus gallus
Database: miEAA, miRBase Seed family mature

microRNAs (1):
gga-miR-12253-5p
